Set: RNA polymerase II core complex (human)
Species: Homo sapiens
Database: Enrichr library CORUM
Set type: subunits of a protein complex or assembly
Resource: http://mips.helmholtz-muenchen.de/genre/proj/corum/

Genes (12):
- POLR2B (RNA polymerase II subunit B)
- POLR2D (RNA polymerase II subunit D)
- POLR2A (RNA polymerase II subunit A)
- POLR2F (RNA polymerase II, I and III subunit F)
- POLR2H (RNA polymerase II, I and III subunit H)
- POLR2G (RNA polymerase II subunit G)
- POLR2J (RNA polymerase II subunit J)
- POLR2K (RNA polymerase II, I and III subunit K)
- POLR2E (RNA polymerase II, I and III subunit E)
- POLR2C (RNA polymerase II subunit C)
- POLR2L (RNA polymerase II, I and III subunit L)
- POLR2I (RNA polymerase II subunit I)
